PRKX (protein kinase cAMP-dependent X-linked catalytic subunit)
Homo sapiens, KEA3, PhosphoNetworks.rawKSI library

Content: substrates found on protein microarrays (PhosphoNetworks)

Substrates (86):
- ACAP2 (ArfGAP with coiled-coil, ankyrin repeat and PH domains 2)
- AGER (advanced glycosylation end-product specific receptor)
- ANKS1A (ankyrin repeat and sterile alpha motif domain containing 1A)
- ANXA1 (annexin A1)
- ARID3B (AT-rich interaction domain 3B)
- ASAP2 (ArfGAP with SH3 domain, ankyrin repeat and PH domain 2)
- BMX (BMX non-receptor tyrosine kinase)
- CAMKK1 (calcium/calmodulin dependent protein kinase kinase 1)
- CDK9 (cyclin dependent kinase 9)
- CEP43 (centrosomal protein 43)
- CRIP1 (cysteine rich protein 1)
- CSDE1 (cold shock domain containing E1)
- CSRP3 (cysteine and glycine rich protein 3)
- DAZ4 (deleted in azoospermia 4)
- DHX29 (DExH-box helicase 29)
- DHX30 (DExH-box helicase 30)
- EIF1AD (eukaryotic translation initiation factor 1A domain containing)
- EIF2S1 (eukaryotic translation initiation factor 2 subunit alpha)
- EIF4A3 (eukaryotic translation initiation factor 4A3)
- EIF4H (eukaryotic translation initiation factor 4H)
- ENO1 (enolase 1)
- EP400 (E1A binding protein p400)
- EVX1 (even-skipped homeobox 1)
- GEMIN2 (gem nuclear organelle associated protein 2)
- GNA12 (G protein subunit alpha 12)
- GPBP1L1 (GC-rich promoter binding protein 1 like 1)
- HLCS (holocarboxylase synthetase)
- HNRNPK (heterogeneous nuclear ribonucleoprotein K)
- IRF3 (interferon regulatory factor 3)
- JADE1 (jade family PHD finger 1)
- KCNIP2 (potassium voltage-gated channel interacting protein 2)
- KHDC4 (KH domain containing 4, pre-mRNA splicing factor)
- LARP1 (La ribonucleoprotein 1, translational regulator)
- LAS1L (LAS1 like ribosome biogenesis factor)
- LUZP1 (leucine zipper protein 1)
- LZTFL1 (leucine zipper transcription factor like 1)
- LZTS3 (leucine zipper tumor suppressor family member 3)
- MAGEL2 (MAGE family member L2)
- MBNL3 (muscleblind like splicing regulator 3)
- MDM4 (MDM4 regulator of p53)
- METTL14 (methyltransferase 14, N6-adenosine-methyltransferase non-catalytic subunit)
- NCBP2 (nuclear cap binding protein subunit 2)
- NIPBL (NIPBL cohesin loading factor)
- NRIP2 (nuclear receptor interacting protein 2)
- P4HB (prolyl 4-hydroxylase subunit beta)
- PDS5A (PDS5 cohesin associated factor A)
- PKNOX1 (PBX/knotted 1 homeobox 1)
- PLK1 (polo like kinase 1)
- POLD4 (DNA polymerase delta 4, accessory subunit)
- POP7 (POP7 ribonuclease P/MRP subunit)
- POU6F1 (POU class 6 homeobox 1)
- PPP2R5E (protein phosphatase 2 regulatory subunit B'epsilon)
- PPP3CB (protein phosphatase 3 catalytic subunit beta)
- PRDM10 (PR/SET domain 10)
- PRKACB (protein kinase cAMP-activated catalytic subunit beta)
- PRKAR1A (protein kinase cAMP-dependent type I regulatory subunit alpha)
- RBBP5 (RB binding protein 5, histone lysine methyltransferase complex subunit)
- RBM12 (RNA binding motif protein 12)
- RGS14 (regulator of G protein signaling 14)
- SAFB2 (scaffold attachment factor B2)
- SMYD5 (SMYD family member 5)
- SP100 (SP100 nuclear body protein)
- SPAG7 (sperm associated antigen 7)
- SRA1 (steroid receptor RNA activator 1)
- SRPRA (SRP receptor subunit alpha)
- SSX3 (SSX family member 3)
- TCEAL6 (transcription elongation factor A like 6)
- TFPT (TCF3 fusion partner)
- THUMPD1 (THUMP domain 1 NAT10 acetyltransferase adaptor)
- TRIM26 (tripartite motif containing 26)
- TRIP10 (thyroid hormone receptor interactor 10)
- TSC22D4 (TSC22 domain family member 4)
- UBXN1 (UBX domain protein 1)
- URI1 (URI1 prefoldin like chaperone)
- VAMP1 (vesicle associated membrane protein 1)
- XPA (XPA, DNA damage recognition and repair factor)
- XRCC4 (X-ray repair cross complementing 4)
- ZBTB18 (zinc finger and BTB domain containing 18)
- ZDHHC5 (zDHHC palmitoyltransferase 5)
- ZHX1 (zinc fingers and homeoboxes 1)
- ZNF250 (zinc finger protein 250)
- ZNF280D (zinc finger protein 280D)
- ZNF428 (zinc finger protein 428)
- ZNF606 (zinc finger protein 606)
- ZNF784 (zinc finger protein 784)
- ZSCAN26 (zinc finger and SCAN domain containing 26)
